microRNA set: MAGT1
Species: Homo sapiens
Database: miEAA, NPInter mature

microRNAs (83):
- hsa-miR-101-3p
- hsa-miR-1185-5p
- hsa-miR-1206
- hsa-miR-1207-3p
- hsa-miR-124-3p
- hsa-miR-1276
- hsa-miR-1284
- hsa-miR-1299
- hsa-miR-130b-3p
- hsa-miR-136-3p
- hsa-miR-138-2-3p
- hsa-miR-142-3p
- hsa-miR-145-3p
- hsa-miR-188-3p
- hsa-miR-193b-3p
- hsa-miR-199a-3p
- hsa-miR-199b-3p
- hsa-miR-205-3p
- hsa-miR-2054
- hsa-miR-300
- hsa-miR-3123
- hsa-miR-3126-3p
- hsa-miR-3129-5p
- hsa-miR-3143
- hsa-miR-3163
- hsa-miR-3174
- hsa-miR-326
- hsa-miR-330-3p
- hsa-miR-335-3p
- hsa-miR-338-3p
- hsa-miR-34a-3p
- hsa-miR-34b-3p
- hsa-miR-34c-3p
- hsa-miR-362-3p
- hsa-miR-374c-5p
- hsa-miR-380-3p
- hsa-miR-381-3p
- hsa-miR-4275
- hsa-miR-4314
- hsa-miR-4330
- hsa-miR-449a
- hsa-miR-449b-3p
- hsa-miR-466
- hsa-miR-483-3p
- hsa-miR-497-3p
- hsa-miR-506-3p
- hsa-miR-508-3p
- hsa-miR-512-3p
- hsa-miR-513a-3p
- hsa-miR-513b-5p
- hsa-miR-519a-3p
- hsa-miR-519b-3p
- hsa-miR-519c-3p
- hsa-miR-544a
- hsa-miR-548a-3p
- hsa-miR-548a-5p
- hsa-miR-548b-3p
- hsa-miR-548c-3p
- hsa-miR-548d-3p
- hsa-miR-548e-3p
- hsa-miR-548f-3p
- hsa-miR-548h-5p
- hsa-miR-548i
- hsa-miR-548j-5p
- hsa-miR-548n
- hsa-miR-548u
- hsa-miR-548w
- hsa-miR-548x-3p
- hsa-miR-551b-3p
- hsa-miR-559
- hsa-miR-583
- hsa-miR-584-5p
- hsa-miR-605-5p
- hsa-miR-607
- hsa-miR-628-3p
- hsa-miR-647
- hsa-miR-655-3p
- hsa-miR-770-5p
- hsa-miR-875-3p
- hsa-miR-888-3p
- hsa-miR-892b
- hsa-miR-9-3p
- hsa-miR-944
